Disease: Sciatic Neuropathy
Species: Homo sapiens
Database: Comparative Toxicogenomics Database
Identifier: MESH:D020426

Therapeutic target genes (1):
- CALCA (calcitonin related polypeptide alpha): PMID 19852068

Marker or mechanism genes (3):
- RARA (retinoic acid receptor alpha): PMID 16782282
- RARB (retinoic acid receptor beta): PMID 16782282
- RXRA (retinoid X receptor alpha): PMID 16782282
